Organism: Sus scrofa
Source: Gene Ontology annotations
Aspect: cellular component
Further genes annotated only to more specific terms: 1417
Evidence codes: IBA biological aspect of ancestor; IEA electronic annotation; ISS sequence or structural similarity

Genes annotated directly (8):
- CDH5 (cadherin 5): located in, ISS
- CLDN1 (claudin 1): part of, IEA
- DSG1 (desmoglein 1): located in, IEA; ISS
- FER (FER tyrosine kinase): colocalizes with, IEA
- GJA1: located in, IEA; ISS
- KDF1 (keratinocyte differentiation factor 1): is active in, IBA | located in, IEA
- P2RX6 (purinergic receptor P2X 6): is active in, IBA | located in, IEA
- PTPRR (protein tyrosine phosphatase receptor type R): is active in, IBA | located in, IEA

Genes annotated directly: located in, IEA (113):
- ABCA7 (ATP binding cassette subfamily A member 7)
- ABCC1 (ATP binding cassette subfamily C member 1)
- ADD1 (adducin 1)
- ADGRB1 (adhesion G protein-coupled receptor B1)
- AFDN
- AGER (advanced glycosylation end-product specific receptor)
- AMOT (angiomotin)
- AMOTL2 (angiomotin like 2)
- APC (APC regulator of WNT signaling pathway)
- ARHGAP21 (Rho GTPase activating protein 21)
- ARVCF (ARVCF delta catenin family member)
- ATP23 (ATP23 metallopeptidase and ATP synthase assembly factor homolog)
- BMPR2 (bone morphogenetic protein receptor type 2)
- C9H11orf52 (chromosome 9 C11orf52 homolog)
- CASK (calcium/calmodulin dependent serine protein kinase)
- CCDC85C (coiled-coil domain containing 85C)
- CCDC88C (coiled-coil domain containing 88C)
- CDC42SE1 (CDC42 small effector 1)
- CDH1 (cadherin 1)
- CDH17 (cadherin 17)
- CDH2 (cadherin 2)
- CDH3 (cadherin 3)
- CDH6 (cadherin 6)
- CGNL1 (cingulin like 1)
- CHRM2 (cholinergic receptor muscarinic 2)
- CHRM3 (cholinergic receptor muscarinic 3)
- CHRM4 (cholinergic receptor muscarinic 4)
- CHRM5 (cholinergic receptor muscarinic 5)
- CLCA2 (chloride channel accessory 2)
- CLDN9 (claudin 9)
- CLMP (CXADR like membrane protein)
- CRB2
- CRB3
- CTNNB1 (catenin beta 1)
- CTNND2 (catenin delta 2)
- CXADR
- DLG2 (discs large MAGUK scaffold protein 2)
- DLG5 (discs large MAGUK scaffold protein 5)
- DPEP1 (dipeptidase 1)
- DSC3 (desmocollin 3)
- DSG3 (desmoglein 3)
- DSP (desmoplakin)
- DTNA (dystrobrevin alpha)
- EPB41L3 (erythrocyte membrane protein band 4.1 like 3)
- EPHA2 (EPH receptor A2)
- ERBIN (erbb2 interacting protein)
- F11R (F11 receptor)
- FBLIM1 (filamin binding LIM protein 1)
- FERMT1 (FERM domain containing kindlin 1)
- FERMT2 (FERM domain containing kindlin 2)
- GID8 (GID complex subunit 8 homolog)
- GJB3
- GJB4
- GJB6
- HMCN1 (hemicentin 1)
- HMCN2 (hemicentin 2)
- HYCC2 (hyccin PI4KA lipid kinase complex subunit 2)
- IQGAP1 (IQ motif containing GTPase activating protein 1)
- ITGA5 (integrin subunit alpha 5)
- ITGB4 (integrin subunit beta 4)
- JUP
- KCNA1 (potassium voltage-gated channel subfamily A member 1)
- KDR (kinase insert domain receptor)
- LAMA1 (laminin subunit alpha 1)
- LIMK1 (LIM domain kinase 1)
- LNX1 (ligand of numb-protein X 1)
- LSR (lipolysis stimulated lipoprotein receptor)
- MAGI1 (membrane associated guanylate kinase, WW and PDZ domain containing 1)
- MAGI3 (membrane associated guanylate kinase, WW and PDZ domain containing 3)
- MFAP3L (microfibril associated protein 3 like)
- MICALL1 (MICAL like 1)
- MLKL (mixed lineage kinase domain like pseudokinase)
- MPP7 (MAGUK p55 scaffold protein 7)
- MYO7A (myosin VIIA)
- NEU1 (neuraminidase 1)
- NHS (NHS actin remodeling regulator)
- NHSL3 (NHS like 3)
- NLGN3 (neuroligin 3)
- P2RX4 (purinergic receptor P2X 4)
- PAK4 (p21 (RAC1) activated kinase 4)
- PALS1 (protein associated with LIN7 1, MAGUK p55 family member)
- PARD3
- PARD3B
- PARD6A
- PATJ
- PCDH1 (protocadherin 1)
- PCDH7 (protocadherin 7)
- PDPN (podoplanin)
- PKP2 (plakophilin 2)
- PKP3 (plakophilin 3)
- PKP4 (plakophilin 4)
- PLEKHA7 (pleckstrin homology domain containing A7)
- PLEKHG6 (pleckstrin homology and RhoGEF domain containing G6)
- POPDC1 (popeye domain cAMP effector 1)
- PTK2B (protein tyrosine kinase 2 beta)
- PTPRJ (protein tyrosine phosphatase receptor type J)
- RAP1A (RAP1A, member of RAS oncogene family)
- SCRIB
- SLC16A10 (solute carrier family 16 member 10)
- SLC2A12 (solute carrier family 2 member 12)
- SLC7A2 (solute carrier family 7 member 2)
- SLCO4A1 (solute carrier organic anion transporter family member 4A1)
- SLIT3 (slit guidance ligand 3)
- SMAGP
- SRC (SRC proto-oncogene, non-receptor tyrosine kinase)
- STRN (striatin)
- TBC1D2 (TBC1 domain family member 2)
- TBC1D24 (TBC1 domain family member 24)
- TIAM1 (TIAM Rac1 associated GEF 1)
- TJP1
- TJP3
- VASP (vasodilator stimulated phosphoprotein)
- XIRP2 (xin actin binding repeat containing 2)

Genes annotated directly: is active in, IBA (15):
A0A8W4FE76, ACTN2, ACTN3, EPPK1, IGSF21, PTPN5, PTPN7, SCHIP1, SPTA1, SPTAN1, SPTB, SPTBN1, SPTBN2, SPTBN4, SPTBN5

GO term: cell junction
A cellular component that forms a specialized region of connection between two or more cells, or between a cell and the extracellular matrix, or between two membrane-bound components of a cell, such as flagella.
Identifier: GO:0030054
Parent terms: is a cellular anatomical structure
Child terms with annotated genes: synapse (1078); anchoring junction (526)
